Transcription factor: DDB2 (damage specific DNA binding protein 2)
Species: Homo sapiens
Database: TFLink, small-scale evidence

Targets (3):
- SOD2 (superoxide dismutase 2): inferred by curator [TRRUST]; PMID 29087512, 18431487
- BCL2 (BCL2 apoptosis regulator): inferred by curator [TRRUST]; PMID 20013802, 29087512
- XPA (XPA, DNA damage recognition and repair factor): inferred by curator [TRRUST]; PMID 24953096, 29087512
